# hereditary spastic paraplegia 13

Organism: Mus musculus
Source: Rat Genome Database disease ontology annotations
Evidence codes: IAGP association of genotype and phenotype; IMP mutant phenotype; ISO sequence orthology

A hereditary spastic paraplegia that is characterized by a pure form of the disease with late onset and has material basis in mutation in the HSPD1 gene on chromosome 2q33.

Genes annotated directly (1):
- Hspd1 (heat shock protein 1 (chaperonin)): IAGP from MouseDO; IMP PMID:23466696; ISO from OMIM; 2 more

Identifier: DOID:0110766
Synonyms: autosomal dominant spastic paraplegia 13; SPG13
Parent terms: is a autosomal dominant disease; is a hereditary spastic paraplegia
